Organism: Homo sapiens
Source: Enrichr library Transcription Factor PPIs
Set type: proteins that physically interact with the named protein or belong to its complex

Genes (115):
ABCA5, ABCB11, ABCC13, ABCC6, ABCG8, AGAP2, AKT1, ANKIB1, ARHGEF10L, ARHGEF5, ATXN1, BBS10, BCL2, BCL2A1, BCL2L10, CD2AP, CENPB, CHD1L, CHD3, CHD4, CHEK2, CHMP2B, CLU, CPT1A, CTNNB1,
CUTA, DCAF1, DIABLO, EEF1A1, EP300, ERC1, ESF1, FABP3, FAF1, FXYD3, GADD45GIP1, GLOD4, GLUD1, HADHA, HDAC6, HES1, HIF1A, HNRNPA2B1, HOXA1, HSP90AB1, HSP90B1, HSPH1, KAT2B, LSS, MAP3K1,
MAPK1, MAPK7, MAPK8, MATR3, MED1, MED31, MPDZ, MTA2, MYBBP1A, MYT1L, NACAD, NCOA1, NCOA2, NCOA3, NCOR2, NEUROD1, NFKB1, NR0B1, NR3C1, PCDHGC3, PELP1, PHIP, PML, POLA2, PPBP,
PPM1A, PRDX4, PRDX6, PREPL, PRKCB, PSMC5, RBL1, ROBO2, RPL7, RPS6KA1, RPS6KA3, RPS6KA5, RPS6KA6, RTN4, RXRA, RXRG, SEPTIN4, SERPINA4, SERPING1, SMAD3, SMARCC1, SMARCE1, SOCS4, SRC, STAT3,
SUGT1, SUMO2, TCF4, TERF1, TMOD3, TOP2A, TP53, TRIM28, TUBB4A, UBC, VASP, VHL, YWHAZ, ZNF331, ZNF579

Gene set: NR4A1
